ampulla of vater cancer
Homo sapiens, Harmonizome dataset DISEASES Text-mining Gene-Disease Association Evidence Scores

Set type: disease
Association: gene-disease associations from automated text-mining of biomedical literature
Measurement: association by text-mining

Genes (90):
MUC2, MUC1, KRT7, MUC5B, KRT20, MUC6, CDX2, MIR217, TP53, KRAS, XAGE1B, NRAS, FSCN3, HRAS, SSPN, FSCN2, ZNF135, ANGPTL7, PODXL, EPHA3, FSCN1, POLK, AGR2, PIGR, NAA10,
CHFR, MSH3, EBAG9, BIRC7, UMPS, CEACAM8, LRPAP1, KRT17, RNASE1, ABCG8, TFF2, EPHB2, CCKAR, MKI67, S100A6, MSH6, BTC, CTTN, MSH2, SLC29A1, RNASEL, S100P, RRM2, TFF1, SMAD4,
MIR221, FBN2, PDPN, NONO, CD34, PIK3CA, CDKN1B, IFNA21, CCND1, IFNA17, CFD, CDKN2A, CASP7, SDF4, ALPG, ALPP, ALPL, CELA1, CELA3B, RNASE2, MUC4, VHL, S100A4, AREG, RUNX3,
PTGS2, SPARC, MSLN, MGP, BAX, KIT, FGD1, MIB1, SOX2, MNX1, GNAS, RNASEH2A, F2, PDGFRA, AMH
